# FMN binding

Organism: Xenopus laevis
Source: Gene Ontology annotations
Aspect: molecular function
Evidence codes: IEA electronic annotation

Binding to flavin mono nucleotide. Flavin mono nucleotide (FMN) is the coenzyme or the prosthetic group of various flavoprotein oxidoreductase enzymes.

Genes annotated directly: enables, IEA (12):
hao2.L hao2.S ndor1.L ndufv1.L nos1.L nos2.L nos2.S nos3.L pnpo.S por.L por.S tyw1.S

Identifier: GO:0010181
Synonyms: flavin mononucleotide binding
Parent terms: is a ribonucleotide binding; is a anion binding
